Disease: chondrodysplasia
Species: Homo sapiens
Database: GenCC gene-disease validity submissions
Identifier: MONDO:0022723

Genes (1):
- DDR1 (discoidin domain receptor tyrosine kinase 1): limited (autosomal recessive, Ambry Genetics)
